Disease: porphyria cutanea tarda
Species: Caenorhabditis elegans
Database: Alliance of Genome Resources disease annotations
Description: An acute porphyria characterized by painful, blistering skin lesions that develop on sun-exposed skin.
Identifier: DOID:3132
Synonyms: PCT; UROD-RELATED DISORDER; UROPORPHYRINOGEN DECARBOXYLASE DEFICIENCY
Parent terms: is a acute porphyria; is a Hepatic Porphyrias
Evidence codes: IEA electronic annotation

Associated genes (2):
- gst-10 (Glutathione S-transferase P 10;glutathione transferase): implicated via orthology, IEA based on GSTM1 (Hsa)
- gst-23 (Glutathione S-transferase): implicated via orthology, IEA based on GSTM1 (Hsa)
